# Cell line expression cluster 64: Connective tissue cells - ECM organization

Organism: Homo sapiens
Source: Human Protein Atlas

Genes (527):
RASA4B, MRGPRF, DCN, ADGRF5, PCDHGA10, CYB5R3, TNFRSF10D, NEGR1, CPED1, MFAP2, NGF, GALNT5, TCF21, LRRC71, NTM, EHD2, ACAN, PDCD1LG2, ARSB, MAP1LC3A, ANO4, NTN4, TMEM50A, SGIP1, FERMT2,
STC2, TNFRSF11B, FN1, LACC1, RIMS1, FKBP9, HSPG2, TAGLN, LCE2B, OPN1SW, ATP2B4, ADAMTS8, FBN1, CTIF, VASN, DIPK1A, NEXN, CRHBP, ENSG00000258728, TREH, HSPB2, RTN4, PRELP, THBS1, SEPTIN11,
SGMS2, MYLK, ECM2, TRPV2, FILIP1L, ANGPTL5, MKX, CALU, ENSG00000251184, TBX18, SERPINB2, ATP2B1, IGFBP6, MAP2K3, PCOLCE2, CLIC4, MANBA, ZFP36, ACSL4, NEK7, PKD1, AMIGO1, PALLD, SLC8A1, TCTA,
RASL11A, VEGFC, CSDC2, SEMA3C, FHL1, PODN, SGCD, EFEMP2, SGSH, TSHB, UBL4B, ANGPTL2, NPY, CALCOCO1, NECTIN3, ALDH1L2, DACT1, ADAMTSL5, TBX4, ACOX2, FGF5, ITGBL1, CCIN, CBLB, DKK1,
CALD1, SLIT3, TNXB, ZBTB47, COL12A1, ADAMTS19, COPZ2, LRRC2, OR1Q1, NBPF3, THY1, NFASC, FHL2, CCND1, HAPLN1, FOXF1, EGR1, PRRX1, LCE2C, FGF7, ADAMTS2, SULF1, MFAP5, ACKR4, C1QTNF5,
DENND2A, DDAH1, PLCD1, CARD16, KRTAP4-12, PTPN21, USP46, PRRX2, ACTG2, TMEM130, SOCS5, MGAT1, LMOD1, IRAG1, RECK, TRPA1, STX2, NAALADL1, SSTR1, CLMP, TIMP3, GSTM5, ENG, MYH1, LBH,
TMEM220, HERC4, SMIM21, PAMR1, KCNK2, TBCEL-TECTA, MOXD1, ANK3, CRYAB, KCTD20, PHETA2, GLRX, SSC5D, CITED2, HCFC2, LOX, GRAMD2B, HOXC8, SMIM41, DSEL, GAS6, NPR2, STOM, TMTC1, GLT8D2,
SVEP1, PXDC1, RABAC1, RIPOR3, CCPG1, POSTN, DCTD, ANXA5, LCE4A, SYNC, NIPAL3, BMP2, JAZF1, EPS8, FAM180A, CLEC3B, KRTAP1-1, INMT, PCDHGA12, PLPP7, CCN2, CERCAM, TM6SF2, FAM114A1, CRLF1,
PSG4, WNT5B, OR2S2, IGFBP5, TMEM106A, GREM1, FAP, VGLL3, CCDC71L, PTGER1, ADAMTS1, SGTB, GPC1, OSR1, MASP1, COL5A3, GPX8, COL8A2, WNT5A, LRRC32, ENSG00000289724, CCDC80, CHIC2, ERCC6, COL6A1,
PHACTR2, FKBP10, AVEN, MGLL, IDUA, ADCY4, FGF16, PRKG1, PCDHGB4, SOD3, OR1J4, TNFSF12, FBLN2, TRAM1, KDELR3, SLC20A2, CALHM5, CCL7, FST, MYL9, TIMP1, ARSJ, WFDC1, TRAM2, CPXM2,
APH1B, HECW2, ITGA11, RGS7BP, CORIN, HAS1, KY, PCSK6, NOTCH3, PAPSS2, TWSG1, ITGA7, ATP6V1G3, RCN3, SHOX, TBX5, ADAM12, KCNK6, LEP, SH3RF1, CALHM2, KCNJ6, COL3A1, KRT34, OPCML,
RMDN2, APPL2, SGCB, BDNF, MEDAG, FSTL1, MROH9, GABRA2, PKD2, PTX3, BGN, DNAJB4, IL12A, LMO7, DRAM1, FAM43A, TMEM200B, PLAC9, FRMD6, SLC39A13, HAPLN3, FHIP2A, GPR150, HEG1, GPR17,
RASA4, H3-7, COX7A1, NPTN, TIMP2, UGP2, PITX1, LRCH2, COL1A2, SAMD3, ASPN, BMPER, ITGA8, MEGF6, ADCY9, UACA, ITGB5, MAGED4B, PF4V1, GLIPR1, RDH5, PTGIS, IGFBP4, CCL11, RRAS,
TMEM98, EBF3, P3H3, KCTD16, CABCOCO1, INHBA, TEX36, CDH11, CD248, PLAT, QSOX1, PPP1R14A, TPM2, MYO1B, SYPL2, COL16A1, COLEC10, MR1, DKK3, ANO10, EMILIN1, PSG5, CATSPERE, THBS4, LHFPL6,
PRR16, CAMK2N1, CSGALNACT2, PDE5A, COL1A1, GSTM2, ATP8B1, CROT, EMILIN2, SLC35G2, TMEM47, NUPR1, SCN8A, SDC2, ARID5B, LIMS2, SLC38A2, PDLIM5, SMIM39, SERINC1, LCE2A, ST3GAL5, GREM2, CCDC81, HHIPL1,
SYNPO2, RND3, NAALADL2, INKA2, CCDC186, PCDH18, PIK3IP1, CPQ, HSD17B2, TMEM176A, CHSY3, LRP1, LRRC15, FGD4, NRXN3, HAS2, HSPB7, ANTXR1, SNX25, LTBP2, ADAMTSL1, SLC17A5, NABP1, LPAR3, TRH,
FMN2, RABGEF1, BAG2, PARD3B, CNTN4, TRPC4, BDKRB2, EVC2, CTSB, PAPPA2, GJD3, CCL8, B3GNT9, EXT1, BST1, GRK5, KIF7, ATP10A, CHRM2, PDLIM2, CEMIP, FOSB, ELN, COCH, NLRP10,
PEAK1, NTF3, NAGLU, TBC1D19, IGFBP7, KRT33B, HSD17B6, PARVA, FARP1, USP53, ADGRD1, KLF4, C1orf198, SPARC, TMEM200A, RNH1, STOML1, MXRA8, MFGE8, SFRP1, PCDHGA4, MN1, P3H4, IL6ST, LOXL1,
MMP3, OLFM2, TPM4, PPP1R3C, RGS4, SCUBE3, LTBP1, CCKAR, DOK1, ATP10D, MXRA5, RGMB, METRNL, ADAMTS5, GABARAPL1, LRRN4CL, GMNC, SMPD1, COL15A1, COL6A2, LMF1, ZFAND5, ENPP1, CTSC, STAT1,
ZEB1, MAP1A, AK5, CCL13, BMERB1, LARP6, PGA5, PLPP3, ITGA1, NPAS1, FBLN5, ACTA2, VAMP5, ROR1, PI16, CNN1, PTGIR, NKX2-3, MRC2, CNTN3, CMKLR2, ZNF469, FGF9, KRTAP1-5, P4HA3,
TMEM176B, NPR3, SELENOM, COL5A1, FZD1, FGF2, OPN4, LAMB2, COL8A1, SH3RF3, ABI3BP, THBS2, DOK5, ZNF25, GPR176, ISLR, CDC50A, SCFD2, CACNB4, COMP, CD59, CDH13, WNT2, PLS3, ENSG00000283952,
PXDN, RAB3B
